# negative regulation of peptidyl-tyrosine phosphorylation

Organism: Homo sapiens
Source: Harmonizome dataset GO Biological Process Annotations
Set type: biological process
Association: gene-biological process associations from curated gene annotations
Measurement: association by literature curation

Any process that stops, prevents, or reduces the frequency, rate or extent of the phosphorylation of peptidyl-tyrosine. (Gene Ontology, GO_0050732)

Genes (34):
RACK1, SEMA4D, ZFYVE28, SOCS4, PPP2R1A, PRKCZ, IBTK, SOCS1, DMTN, SH3BP5, CD300A, NF2, CBLC, SPINK1, PTK6, CEP43, SAMSN1, PTPN2, PRKCD, CAV1, MVP, PTPN6, ERRFI1, HYAL2, NTF3,
SOCS5, SNX6, ZGPAT, SRCIN1, PSEN1, SFRP1, LRRK1, PPP2CA, SFRP2

Link: http://amigo.geneontology.org/amigo/term/GO:0050732
